Organism: Homo sapiens
Source: Human Reference Atlas ASCT+B tables
Organ: allen brain
References: Siletti, Kimberly et al. 2022. "Transcriptomic diversity of cell types across the adult human brain." bioRxiv. https://doi.org/10.1101/2022.10.12.511898; https://doi.org/10.1101/2022.10.12.511898

Gene markers (5):
FGFR3, LINC00609, OBI1-AS1, RP11-134O15.3, TNC

Cell type: Astro_57, allen brain
Located in: gray matter of forebrain
